Set: Leukodystrophy, Metachromatic
Species: Homo sapiens
Database: Enrichr library DisGeNET
Set type: genes associated with a disease
Resource: https://www.disgenet.org

Genes (15):
- ACTB (actin beta)
- ARSA (arylsulfatase A)
- DEFB4A (defensin beta 4A)
- DEFB4B (defensin beta 4B)
- ELK4 (ETS transcription factor ELK4)
- FUT1 (fucosyltransferase 1 (H blood group))
- HOXB4 (homeobox B4)
- POTEF (POTE ankyrin domain family member F)
- PRKG1 (protein kinase cGMP-dependent 1)
- PSAP (prosaposin)
- PTPRH (protein tyrosine phosphatase receptor type H)
- SCLT1 (sodium channel and clathrin linker 1)
- SLC6A3 (solute carrier family 6 member 3)
- SLC6A4 (solute carrier family 6 member 4)
- SMPD1 (sphingomyelin phosphodiesterase 1)
